Set: Immune responses in the epidermis WP2233
Species: Caenorhabditis elegans
Database: WormEnrichr library WikiPathways 2018
Set type: genes taking part in a curated pathway

Genes (21):
cnc-2 daf-4 dbl-1 dcar-1 egl-8 elt-3 gpa-12 nipi-3 nipi-4 nlp-29 nsy-1 pkc-3 plc-3 pmk-1 rack-1 sek-1 sma-3 sma-6 sta-2 tir-1 tpa-1
